glucuronolactone reductase activity
Canis lupus familiaris, Gene Ontology annotations

Catalysis of the reaction: L-gulono-1,4-lactone + NADP+ = D-glucurono-3,6-lactone + H+ + NADPH.

Identifier: GO:0047941
Parent terms: is a oxidoreductase activity, acting on the CH-OH group of donors, NAD or NADP as acceptor
Aspect: molecular function
Evidence codes: IEA electronic annotation

Genes annotated directly (1):
- A0A8I3RZB1: enables, IEA
